# RUNX3 (RUNX family transcription factor 3)

Organism: Homo sapiens
Source: ChEA3 tissue library, all tissues
Content: genes co-expressed with the factor in samples of this tissue

Co-expressed genes (300):
MYO1G, ITGAL, CYTH1, AKNA, NLRC5, RASSF5, RASAL3, FNBP1, TMC8, ARHGEF1, FMNL1, CORO1A, ARHGAP30, CSK, TAP1, KLF13, ARHGAP45, TNFRSF14, IL2RB, PIK3CD, IL10RA, LAPTM5, TMC6, PTPN6, HLA-A,
PIK3R5, CCDC88B, SASH3, TRAF1, CARD11, LCP1, HCLS1, WIPF1, HLA-B, TGFB1, DENND1C, MAP4K1, RAC2, DUSP2, CD48, LPXN, IKZF1, MOB3A, CARMIL2, NFKB2, ZAP70, CD53, ADCY7, IL21R, PTK2B,
SH3BP1, TBX21, MYO9B, CD7, PRF1, NCKAP1L, PPP1R18, SUN2, WAS, STK10, GPSM3, LSP1, CCDC88C, HLA-E, PPP1R16B, IL16, TFEB, TNFRSF1B, IRF5, ARHGAP4, PSD4, RIN3, LCP2, DOCK2, GRK2,
RAPGEF1, EFHD2, INPP5D, RHOG, GMIP, JAK3, THEMIS2, NBEAL2, CDC42SE1, CD247, RELB, SIPA1, NFKB1, P2RY8, STAT6, KCNAB2, ETS1, ELF4, IRF4, ARID5A, MLLT6, NFKBIE, CYTH4, ISG20, TYK2,
ABHD17A, DOK2, ADGRE5, RNF166, LY75, SLAMF1, CD6, LGALS9, TBC1D10C, GPR132, IRF1, CCR7, UBALD2, EVL, SMAP2, TNIP1, ACAP1, PDCD1, RASGRP2, IKZF3, KIR2DL1, CD3E, CD37, PRKCH, TCIRG1,
OAS2, GBP2, P2RY10, NLRC3, PRMT2IP, EHD1, STAT5A, PARVG, ADAM8, STK4, CRTC2, PLCB2, CORO7, RFTN1, RNPEPL1, DEF6, LILRB1, EML3, CD4, PARP15, TNFAIP8, GRK6, APBB1IP, VAV1, CYTIP,
LYN, ARHGAP9, BTG1, FERMT3, RPS6KA1, FGR, KLF2, ARRB2, PSTPIP1, DOCK8, DENND4B, PRKCD, NOD2, PARP10, CD40, SHFL, SLAMF6, SP110, PPM1M, S1PR5, C11orf21, NRROS, RASA3, FAM78A, BCL3,
SELPLG, SPN, CYLD, LIMD2, FCMR, HLA-C, MAN2B1, TAGAP, BTN3A3, IL4R, FGD3, MX2, LILRB2, FBRS, NCF1, HLA-DRB1, TSPAN33, DUSP5, TNFAIP3, PLEKHO1, HLA-DQB1, FCER2, NFATC2, GPR55, ATP2A3,
HCK, ARHGAP25, STX11, NCF1C, IRF9, PIK3R6, FMNL3, ICAM3, AOAH, ITK, HVCN1, CCDC69, GIMAP7, CD80, SH2D3C, SBNO2, KDM2A, SEPTIN1, APOBR, CD5, GZMM, MX1, LRCH4, TRAF3IP3, SH3KBP1,
IL27RA, TRIM22, MYO1F, SOCS1, ARHGAP27, CH507-9B2.1, PACS1, ZBTB32, DHX58, ITGAX, CYBA, IRF7, TRAPPC10, ARAP1, BTN3A1, ANKRD33B, GNAI2, MKNK2, MCOLN2, LAT, IL2RG, RAB29, RGS14, PPP6R1, TAP2,
PTPRC, DENND2D, TRIM25, BCL2, TLR7, SEMA4D, SEPTIN9, DOK3, PILRA, SAMSN1, TRAF3, LITAF, RCSD1, PIM3, DOCK10, ZC3H12A, MYD88, CYBC1, SLAMF7, BATF, UNC13D, DPEP2, NCF1B, BMF, NOP53,
PAX5, OAS1, RNF19B, OGFR, ADPRH, CYFIP2, SPI1, ABCA7, VASP, CD226, MSC, CIITA, RELT, HLA-DPB1, SP140, PLEKHO2, PCED1B, TYROBP, EVI2B, STXBP2, TICAM1, STAT5B, SYNE3, SLFN5, PPAN-P2RY11
